Organism: Homo sapiens
Source: Enrichr library Reactome 2022
Set type: genes taking part in a curated pathway
Resource: https://reactome.org/download-data

Genes (9):
- NR1H2 (nuclear receptor subfamily 1 group H member 2)
- NR1H3 (nuclear receptor subfamily 1 group H member 3)
- SREBF1 (sterol regulatory element binding transcription factor 1)
- NRIP1 (nuclear receptor interacting protein 1)
- RXRA (retinoid X receptor alpha)
- FASN (fatty acid synthase)
- RXRB (retinoid X receptor beta)
- ANGPTL3 (angiopoietin like 3)
- SCD (stearoyl-CoA desaturase)

Gene set: NR1H2 And NR1H3 Regulate Gene Expression Linked To Lipogenesis R-HSA-9029558
